Organism: Homo sapiens
Source: miEAA, miRWalk GO mature

microRNAs (27):
hsa-miR-10b-5p hsa-miR-877-3p hsa-miR-191-5p hsa-miR-103a-3p hsa-miR-181b-5p hsa-miR-155-5p hsa-miR-193b-3p hsa-miR-335-5p hsa-miR-181d-5p hsa-miR-29c-3p hsa-miR-375-3p hsa-miR-26b-5p hsa-miR-326 hsa-miR-1260b hsa-miR-320a-3p hsa-miR-18a-3p hsa-miR-25-3p hsa-miR-99a-5p hsa-miR-124-3p hsa-miR-615-3p hsa-let-7b-5p hsa-miR-130b-5p hsa-miR-16-5p hsa-let-7e-5p hsa-miR-98-5p
hsa-miR-22-3p hsa-miR-15a-5p

microRNA set: GO0010510 regulation of acetyl coa biosynthetic process from pyruvate
